# activation of protein kinase activity (GO:0032147)

Organism: Caenorhabditis elegans
Source: WormEnrichr library GO Biological Process 2018
Set type: genes annotated to a Gene Ontology biological process

Genes (32):
atg-13 B0198.3 C01C4.3 C04G6.4 cst-1 cst-2 dlk-1 flr-4 gck-1 gck-2 gck-3 gck-4 jkk-1 kin-18 max-2 mek-1 mek-2 mes-1 mig-15 mkk-4 mtk-1 nsy-1 pak-1 pak-2 sek-1
sek-3 sek-4 sek-5 sek-6 strd-1 tir-1 wrm-1
